Organism: Rattus norvegicus
Source: miEAA, GO Annotations indirect mature

microRNAs (1):
- rno-miR-290

microRNA set: prostaglandin metabolic process (GO:0006693)
